Organism: Homo sapiens
Source: Harmonizome dataset HMDB Metabolites of Enzymes
Set type: metabolite
Association: protein-metabolite associations by manual literature curation
Measurement: association by literature curation

Genes (34):
APOA1, APOA4, APOA5, APOB, APOC3, APOE, CD36, CEL, CES1, CETP, CPT1A, CPT1B, CPT2, DGAT1, DGAT2, LIPA, LIPC, LIPE, LIPF, LIPG, LPL, MGLL, MOGAT1, MOGAT2, MOGAT3,
MTTP, P4HB, PLB1, PNLIP, PNLIPRP1, PNLIPRP2, PNPLA3, PNPLA4, SLC27A1

Gene list: TG(18:2(9Z,12Z)/22:0/22:5(7Z,10Z,13Z,16Z,19Z))
Link: http://www.hmdb.ca/metabolites/HMDB52483
